Organism: Homo sapiens
Source: Enrichr library Rummagene transcription factors
Set type: gene sets mined from supplementary tables of open-access papers
Resource: https://rummagene.com/

Genes (12):
CEBPD, E2F6, EZH2, GABPA, IKZF1, MTA3, NFYB, RFX5, SPI1, TAF1, TAF1L, USF2

Set: PMC7426400-Data Sheet 1.docx-11-ARID3A ARID3A
Study: PMC7426400
